Set: PMC10350819-EMBJ-42-e113168-s003.pdf-11-ENSG00000175550 DRAP1
Species: Homo sapiens
Database: Enrichr library Rummagene transcription factors
Study: PMC10350819
Set type: gene sets mined from supplementary tables of open-access papers
Resource: https://rummagene.com/

Genes (21):
BABAM1 CLP1 DAD1 GID8 ICE1 MLC1 MRPL11 MRPL18 NEB NEDD9 OXCT2 PRPF38B PTDSS1 SEC61A1 SLC16A3 SNRPD1 TADA2B UBAP2L UBL5 USP46 ZFPL1
